Organism: Homo sapiens
Source: Enrichr library DSigDB
Set type: genes related to a drug: targets, kinase assay hits, perturbation signatures and literature links
Resource: http://tanlab.ucdenver.edu/DSigDB/DSigDBv1.0/

Genes (29):
- ALDH1A1 (aldehyde dehydrogenase 1 family member A1)
- ALOX15B (arachidonate 15-lipoxygenase type B)
- BAZ2B (bromodomain adjacent to zinc finger domain 2B)
- CBX1 (chromobox 1)
- CYP1A2 (cytochrome P450 family 1 subfamily A member 2)
- CYP2C19 (cytochrome P450 family 2 subfamily C member 19)
- CYP2C9 (cytochrome P450 family 2 subfamily C member 9)
- CYP2D6 (cytochrome P450 family 2 subfamily D member 6 (gene/pseudogene))
- CYP3A4 (cytochrome P450 family 3 subfamily A member 4)
- DRD1 (dopamine receptor D1)
- EHMT2 (euchromatic histone lysine methyltransferase 2)
- GFER (growth factor, augmenter of liver regeneration)
- GLS (glutaminase)
- GMNN (geminin DNA replication inhibitor)
- HPGD (15-hydroxyprostaglandin dehydrogenase)
- HSD17B10 (hydroxysteroid 17-beta dehydrogenase 10)
- HSP90AA1 (heat shock protein 90 alpha family class A member 1)
- IDH1 (isocitrate dehydrogenase (NADP(+)) 1)
- IL1B (interleukin 1 beta)
- KDM4A (lysine demethylase 4A)
- KDM4E (lysine demethylase 4E)
- MAPT (microtubule associated protein tau)
- MPHOSPH8 (M-phase phosphoprotein 8)
- PAFAH1B2 (platelet activating factor acetylhydrolase 1b catalytic subunit 2)
- RGS4 (regulator of G protein signaling 4)
- STK33 (serine/threonine kinase 33)
- TDP1 (tyrosyl-DNA phosphodiesterase 1)
- TRPV1 (transient receptor potential cation channel subfamily V member 1)
- TRPV4 (transient receptor potential cation channel subfamily V member 4)

Set: capsazepine TTD 00002673
